Gene set: abnormal circulating testosterone level
Species: Mus musculus (genes given as human orthologs)
Database: Harmonizome dataset MPO Gene-Phenotype Associations
Description: anomaly in the blood concentration of a potent androgen that promotes development of male secondary sex characteristics and the development of spermatozoa and may regulate sexual desire and help maintain bone and muscle health in both males and females (Mammalian Phenotype Ontology, MP_0005180)
Link: http://www.informatics.jax.org/searches/Phat.cgi?id=MP:0005180
Set type: phenotype
Association: gene-phenotype associations from phenotyping studies of knockout mice
Measurement: association by various assays depending on phenotype

Genes (58):
ACSBG1, ADRA1B, AKT2, AR, AVPR1B, BGLAP, CDKN1B, CDKN2C, CGA, CHST8, CSF1, CUX1, CYP17A1, CYP19A1, DDR2, DHH, EGR1, ESR1, FKBP4, FSHR, GHR, GNRHR, GPRC6A, HMGN3, IFITM1,
IRS2, KISS1, KISS1R, LEP, LHB, LHCGR, LHX9, LIN28A, LRP2, MAGEL2, NCOA1, NHLH2, NPEPPS, NPR1, NR0B2, NR1H3, NR3C1, NR5A2, OTX1, PEPD, PLEKHA1, POR, PROKR2, PSAP, PYY,
SAFB, SGPL1, SRGAP3, SRY, TIMP1, VIP, WWOX, ZBTB16
